# AKAP8L K562

Organism: Homo sapiens
Source: ENCODE eCLIP, as collected in the RBP Gene Set Collection v1.0
Content: genes whose RNA carries reproducible eCLIP peaks of the protein in the named cell line

Bound RNAs (775):
ABCA2 ABCA7 ABHD17A ABO ACAP3 ACTB ACTN4 ACVR2B ADAMTS14 ADARB1 ADGRD1 AGAP1 AGAP3 AGAP6 AGO2 AGPAT3 AGPAT4 AGRN AHDC1 AJM1 AKNA AKT1 AKT2 ALDH16A1 ALG12
AMH ANAPC2 ANKMY1 ANKRD11 ANKRD28 ANKRD52 ANKS1A ANO9 ANP32B ANXA6 AP2A2 APBA2 ARFGAP1 ARFRP1 ARHGAP5 ARHGDIA ARHGEF1 ARID3A ARL5A ARRB1 ARRB2 ARVCF ASIC4 ASPSCR1 ASS1
ATAD3A ATAD3B ATF3 ATF5 ATF6B ATG16L2 ATG2A ATN1 ATP11A ATP2A3 ATP6V0B ATP6V0C ATXN2 ATXN2L ATXN7L3 AZU1 B4GALNT4 BAHD1 BAIAP3 BBC3 BCAT2 BCL2L2-PABPN1 BCL6 BCOR BCR
BIRC6 BRD4 BRSK1 BSG C11orf24 C16orf95 C19orf48P C1orf159 C1QTNF12 C21orf58 C6orf89 CALM2 CAMSAP1 CAPN1 CAPN15 CARD9 CARM1 CARS1 CBFA2T3 CBX4 CCDC106 CCDC57 CCDC88B CCDC9 CCNG2
CCT6A3P CD164 CD81 CD99 CD99P1 CDC42EP1 CDC45 CDK19 CDK3 CEP95 CFAP410 CFD CHD9 CHKB CHKB-CPT1B CHLSN CHST11 CHTF18 CIC CIRBP CISH CIZ1 CLCN7 CLK2 CLTCL1
CMIP CNN2 CNNM4 CNOT3 COL18A1 COMT COQ8A CORO1C CPNE7 CPSF1 CPSF7 CPZ CSNK1D CSNK1G1 CTBP1 CTBP2 CTCF-DT CTDSP2 CTNNB1 CTSB CTSD CTTN CUX1 CXXC5 CYBA
CYTH2 D2HGDH DAZAP1 DCUN1D2 DCUN1D4 DDAH2 DDIT4 DDT DDX6 DEDD2 DEF8 DEK DGCR2 DGKQ DHFR DHRS3 DHRSX DIDO1 DIP2A DIPK1B DLGAP4 DMPK DNAAF3-AS1 DNHD1 DNM1
DNM2 DOT1L DPH7 DRD4 DSCR4 DTX2P1 DTX2P1-UPK3BP1-PMS2P11 DUS1L DVL1 DYNC2I1 DYNLT2B DYRK1A E4F1 EGFL7 EGFL8 EHBP1 EHBP1L1 EHD2 EHMT1 EIF4A1 EIF4G3 EIF5A EIPR1 ELF2 EML3
EOLA2-DT EPB41 EPIC1 ERMARD ESRRA EXOC3 FAAP20 FADS2 FAM178B FAM193A FAM20B FAM76B FAR2P4 FASN FASTKD4 FBRS FBRSL1 FBXW4 FDFT1 FGFRL1 FNDC3B FOXK1 FOXK2 FOXRED1 FRYL
FSCN1 FTCD GAB2 GABBR1 GABRE GAK GALM GAS6 GATA2-AS1 GATD1 GDI2 GGA3 GIPR GMDS-DT GNAS GNB1 GNB1L GNB2 GNPTG GOLGA2 GORASP1 GP1BB GPR78 GPSM1 GPT2
GPX4 GRAP2 GRB10 GRTP1 GS1-600G8.3 GSE1 GTPBP6 GUK1 GUSBP1 H3-3B HAPSTR1 HBP1 HDAC7 HECTD4 HERC4 HGS HHEX HIPK2 HJURP HNRNPA3 HNRNPAB HNRNPF HNRNPH3 HNRNPU HNRNPUL1
HOXB3 HOXB7 HOXB9 HPCAL1 HRAS HSF4 HTT ICAM5 IDUA IER2 IGF2BP1 IGF2R IGFL2-AS1 IL18BP INAFM1 INHBE INPP5A INPP5E INPPL1 INTS1 IRF3 ISYNA1 JADE2 JAG2 JARID2
JMJD7-PLA2G4B JUP KCNH2 KCNIP2 KCNJ6 KCNN4 KCTD15 KDELR1 KDM4B KDM5B KIAA0232 KIAA0513 KIF1C KIFC2 KLC1 KLC2 KLF10 KLF16 KLHL24 KMT5A KSR1 LAMA5 LARP1 LARP4B LCORL
LENG8 LIG4 LINC00540 LINC00963 LINC01029 LINC01087 LINC01089 LINC01169 LINC01237 LINC01524 LINC02860 LMBR1 LMNB2 LMNTD2-AS1 LONP1 LPAR2 LRCH4 LRP5 LRRC27 LRRC41 LRRC56 LSM14B LSS LTBP4 LY6G5B
LZTS2 MACROD1 MAD1L1 MAEA MAFF MAFG MAFK MAN2A2 MAP2K7 MAP3K2 MAPK12 MAPK1IP1L MAPK8IP3 MAPRE3 MARCHF7 MATR3 MBD3 MBNL2 MBOAT7 MED15 MED16 MED25 MELTF METRNL MFN1
MGAT4B MGRN1 MIB2 MICALL2 MINK1 MIR142HG MIR17HG MIR3667HG MIRLET7A1HG MKNK2 MKRN1 MLF1 MLLT1 MMP17 MNMIP1 MROH1 MRPS16 MSH5 MSH5-SAPCD1 MSH6 MSI2 MSL3 MSN MTA1 MTA2
MTCL2 MTHFR MTMR14 MTSS2 MTURN MVD MXD3 MXD4 MYADM MYL6 MYO9B NAA60 NAB1 NAPA NASP NBEAL2 NCDN NCKAP1 NCLN NCOA2 NCOR2 NDUFA11 NDUFS7 NEAT1 NFE2L1
NFE2L2 NFIC NFIX NHSL3 NME4 NOL4L NOXA1 NPM1 NR2C2 NSD2 NSMF NT5DC2 NUCB1 NUFIP2 NUMB NUP210 OAT OAZ1 OBSCN OGFR OPLAH P2RY11 P4HB PABIR2 PABPN1
PANK4 PCGF3 PCNT PCYT2 PDCD6 PDCD6-AHRR PDIA4 PDRG1 PDXK PEX19 PEX26 PFKFB3 PFKL PGAM5 PGAP6 PGGHG PHF19 PHF2 PHF23 PHF2P2 PHPT1 PHRF1 PI4KA PIAS4 PIEZO1
PIM3 PIP5K1C PISD PITPNA PKD1P6 PKD1P6-NPIPP1 PKN3 PKNOX1 PKP3 PLA2G4B PLBD2 PLCXD1 PLEC PLEKHA2 PLEKHB2 PLEKHM2 PLXNA1 PNCK PNPLA2 POFUT2 POLA2 POLR2H POLR3E PPAN-P2RY11 PPARA
PPIA PPIL2 PPM1F PPP1R12C PPP2R2D PPP2R5C PPP4R1 PPP6R2 PPT2-EGFL8 PRAME PRKACA PRKCB PRKRIP1 PRPF19 PRR5 PRR5-ARHGAP8 PRSS21 PSAT1 PTBP1 PTK2 PTMA PTMS PTOV1 PTP4A3 PTPN12
PTPN7 PTPRVP PUM2 PVR PWWP2B QSER1 QTGAL R3HDM4 RAB13 RAI1 RALGDS RAN RANBP1 RANBP3 RASA1 RASA3 RASGRP2 RBCK1 RBM14 RBM14-RBM4 RELT RENBP REPIN1 RER1 RGL2
RHBDL1 RHEB RHOF RHOT2 RILPL1 RNASET2 RNF126 RNF213 RNF24 RNH1 RNU2-61P RNU6-9 ROR2 RPL3 RPTOR RRM2 RRP1 RSF1 RTEL1 RTEL1-TNFRSF6B RTL10 RTN4 RUSF1 SACM1L SAP25
SART1 SBNO2 SCAF1 SCAF8 SCRIB SDC3 SDF4 SEC24B SELENON SEMA4C SEMA7A SENP3-EIF4A1 SEPTIN5 SEPTIN9 SESN2 SETD1A SFMBT2 SGTA SH2B1 SHC2 SHMT2 SIN3A SIRT7 SKI SLC12A4
SLC12A7 SLC19A1 SLC1A5 SLC25A25 SLC25A28 SLC25A39 SLC38A10 SLC39A10 SLC43A3 SLC48A1 SLC4A2 SLC66A1 SLC75A1 SLC7A1 SLC7A5 SLC8B1 SLX9 SMCO4 SMG5 SMOC2 SNHG32 SNORD3B-1 SNRNP70 SNX8 SNX9
SPI1 SPPL2B SPSB3 SPTB SQSTM1 SREBF1 SREBF2 SS18L1 SSBP2 SSBP3 SSBP4 ST20 ST20-MTHFS ST3GAL3 STAG3L5P-PVRIG2P-PILRB STARD8 STAT5B STAT6 STAU2 STIP1 STK11 STMN1 STRBP STRN3 STXBP2
SUPT5H SYNCRIP TAF15 TAF4 TAL1 TANGO2 TAOK1 TBC1D14 TBC1D22A TBC1D24 TBC1D9B TBCD TBKBP1 TCF25 TCF3 TCIRG1 TELO2 TEN1-CDK3 TEX22 TFG TFPT TGFBR1 THRA THUMPD3-AS1 TIMM13
TIMM23B-AGAP6 TM4SF19-DYNLT2B TMC6 TMCC1 TMEM120B TMEM181 TMEM276-ZFTRAF1 TMEM74B TNFRSF1B TNK2 TNKS TNRC18 TOLLIP TOM1 TOR4A TPD52L2 TPM4 TPRA1 TRAF4 TRAF7 TRAPPC10 TRAPPC9 TRIB3 TRIM52-AS1 TRIM65
TRMT2A TRPM4 TRRAP TSC2 TSC22D4 TSLIG3B TSNARE1 TSPAN32 TSPOAP1 TTF1 TXN TXNRD2 TYK2 U2AF2 UBALD1 UBE2D3 UBE2J2 UBE2K UBR5 UBXN6 UCKL1 ULK1 UNC13D UNKL UQCR11
USP12 USP20 UVSSA VARS2 VCL VDAC1 VEGFA VIM-AS1 VKORC1L1 VPS28 WDR1 WDR6 XPOT XXYLT1 XYLT2 YIPF2 YJEFN3 YKT6 YTHDC2 YWHAE YWHAG YWHAZ ZBED1 ZBTB1 ZBTB35
ZBTB7A ZBTB7B ZC3H3 ZDHHC14 ZDHHC8 ZFAND3 ZFP91 ZFP91-CNTF ZFPM1 ZFTRAF1 ZFYVE28 ZMIZ1 ZMIZ2 ZNF148 ZNF207 ZNF276 ZNF316 ZNF407 ZNF580 ZNF581 ZNF587 ZNF609 ZNF639 ZNF644 ZNF775
